# adenylate cyclase-inhibiting serotonin receptor signaling pathway

Organism: Bos taurus
Source: Gene Ontology annotations
Aspect: biological process
Evidence codes: IBA biological aspect of ancestor; IEA electronic annotation

An adenylate cyclase-inhibiting G protein-coupled receptor signaling pathway initiated by serotonin binding to its receptor, and ending with the regulation of a downstream cellular process.

Genes annotated directly (5):
- HTR1D (5-hydroxytryptamine receptor 1D): involved in, IBA
- HTR5A (5-hydroxytryptamine receptor 5A): involved in, IEA
- GNAO1 (G protein subunit alpha o1): involved in, IBA
- TAAR8 (trace amine associated receptor 8): involved in, IBA
- GNAI1 (G protein subunit alpha i1): involved in, IEA

Genes annotated directly: involved in, IBA; IEA (4):
- HTR1A (5-hydroxytryptamine receptor 1A)
- HTR1B (5-hydroxytryptamine receptor 1B)
- HTR1E (5-hydroxytryptamine receptor 1E)
- HTR1F (5-hydroxytryptamine receptor 1F)

Identifier: GO:0007198
Synonyms: serotonin receptor, adenylate cyclase inhibiting pathway
Parent terms: is a adenylate cyclase-inhibiting G protein-coupled receptor signaling pathway; is a G protein-coupled serotonin receptor signaling pathway
